Gene list: azotemia
Species: Homo sapiens
Database: Harmonizome dataset HPO Gene-Disease Associations
Description: An increased concentration of nitrogen compounds in the blood. (Human Phenotype Ontology, HP_0002157)
Link: http://compbio.charite.de/hpoweb/showterm?id=HP:0002157
Set type: phenotype
Association: gene-phenotype associations by mapping disease genes to disease phenotypes
Measurement: association by data aggregation

Genes (56):
ADAMTS13, ALDOB, ALMS1, ARG1, ASL, ASS1, ATPAF2, BTD, CA5A, CLDN16, COL4A3, CPS1, CPT1A, CPT2, CYC1, ELP1, FAN1, G6PC1, GLUD1, GLUL, HADHA, HADHB, HLCS, HMGCL, HNF1B,
HPRT1, INVS, MCCC1, MCCC2, MMAA, MMAB, MMUT, MUC1, NAGS, OTC, PCCA, PCCB, PFKM, PPARG, PPP1R3A, PRPS1, REN, SARS2, SERAC1, SLC22A5, SLC25A13, SLC25A15, SLC25A20, SLC37A4, SLC7A7,
TMEM70, TNFRSF11B, TUFM, UMOD, UQCRC2, WDR19
